# Nonischemic dilated cardiomyopathy

Organism: Homo sapiens
Source: miEAA, MNDR precursor

microRNAs (2):
- hsa-mir-142
- hsa-mir-29b-1
